Organism: Homo sapiens
Source: Harmonizome dataset DepMap CRISPR Gene Dependency
Set type: cell line
Association: gene-cell line associations by sensitivity of cell line to gene knockdown
Measurement: relative cell proliferation

Genes (484):
NFIL3, RASA2, RIPK1, RORC, PTPN2, DPP9, SP110, TPRX1, TNFAIP3, ZBTB1, NOAZFP, BICRA, SBNO2, PTGIR, BATF3, MSRB2, FOXA3, IKZF1, PTF1A, SPPL2A, WFIKKN1, TRAF3, ZNF341, ZNF541, TSC22D4,
CX3CL1, YWHAQ, DMPK, CHIC2, KMT2C, STAT3, BRD9, BCL6, ABITRAM, CRX, ID2, ASB3, SERTAD1, ALDH18A1, SEC14L1, PDXDC1, FAR1, KLHL18, LZTR1, ODAD1, CDK5RAP2, MCOLN1, EML2, OR5K4, SLC1A5,
NLRP6, RNF19A, WSB1, UBALD2, ANKRD13B, DUSP9, NFKB2, METTL26, FCHO1, STUB1, EXOC3L2, GNG8, FOSL2, USP42, ZC3H7A, IRF2BP1, SLC8A2, ZFP1, TNRC6A, CKAP2L, SPRED2, IGFL3, TFPT, SH3GL1, CWF19L1,
ZNF284, ERI3, CSTF2, RGS14, C5AR1, PEX12, FKRP, TAF9, HDAC1, CRIPT, PFKFB3, JTB, CCNT1, IRF4, AAR2, CD1C, HMG20B, GLTPD2, CITED2, UROS, PTPN1, SIRT1, NBPF3, AGPS, PAPOLA,
OGFR, CYLD, FBXO33, PARD6A, FLOT2, MINDY1, NIPA1, MSI2, VSTM2B, RPS6KB1, CCNY, ADRA1B, ATG9A, CSRNP1, GABPB2, TNN, APOH, DISP3, PIN1, PEPD, PRR23A, MPST, PEX7, HAX1, MARCHF2,
TNRC6C, BRSK2, G6PD, ZNF114, ACAD11, POU4F3, RPS6KA1, RSPH6A, MUS81, PCYT2, ANKRD44, TAF3, FBXO42, SUPT20H, WDR59, MTA2, PPP1R13L, IFITM5, SLC5A3, APOC2, KPTN, UNC5C, BICRAL, CLCN6, CISD1,
CLEC2D, HTRA2, IKBKG, BLM, C1QTNF8, RUNX2, MC5R, RBP3, SPATA12, OTUD1, MTARC1, OR2A14, BCL7C, ZNF653, GON4L, AQP5, GCLC, LAMTOR1, UNKL, VPS26A, PCNT, N4BP1, ARL10, CYP7A1, TMEM170B,
ZNF488, PTPN20, EMP1, SMDT1, SIX5, GAB2, SP2, CNOT10, TXNDC17, CCDC61, SREK1, SERPINA7, ZNF334, ASPM, ARL8B, SLFN5, GIPR, RBIS, TOP3B, USP24, MYB, SOS1, VPS39, CCDC6, FAM86B2,
DCAF15, OR2AG2, FDX1, MBNL1, NBL1, GLS, THEMIS2, WASHC3, PEX2, SUSD6, POU2F1, IQGAP1, ANKRD52, SLC15A4, CDK17, AHR, TMEM219, LIX1L, FAT2, APPL2, AZIN1, SMARCD1, SPRR4, ZNF280A, DCLK1,
ASB7, MTX2, AGO2, DNAAF5, FADD, HMOX1, TFR2, VAX2, GCFC2, SNAP91, FGF7, ZNF292, EGLN1, CST1, CCDC9, RRAD, CEP350, IGSF23, VASP, PIP5K1C, CBX7, ZNRF4, CLPB, ZMIZ2, SUPT7L,
OR6C76, ZNF707, DRC5, PGRMC1, MAP3K7, EIF4E2, PNMA8B, BICDL1, HAT1, HLA-C, ZFAT, IPMK, JUNB, HSPB3, CCND3, MAPKAPK2, ZNF382, SSX3, ZSCAN23, TRIM65, FRA10AC1, STT3B, FOXK1, TPSAB1, TAF4,
SELENOI, PIGS, FNDC9, RB1CC1, ROCK1, PIGQ, CNOT11, OR8B8, GRK2, SLC20A1, AMDHD1, PCMTD2, GOT2, RAB34, IKBKB, BPNT1, MGAT1, UVRAG, AKAP1, GABRB2, WAPL, KLC3, CTDSPL2, ATP1B3, OR10G3,
ELL2, RHBDF1, CORO6, LRRC20, SLC7A1, TANGO2, RAB21, FLAD1, BAZ1A, MPG, LDLRAP1, COP1, FYRD1, TMC6, AK2, ZNF853, TIPE1, EPS15, HJV, RNF125, TADA2B, LMBR1, NSMCE4A, OR8B3, OR5M10,
TADA1, BRAP, TMEM9, MTMR1, RSRC2, GPR151, PAN2, SIK1, NICOL1, LGALS16, KATNIP, RING1, F13B, PCDHB1, SLFN11, LDLR, TIMM8A, CCL14, ATP6V1C2, SLC25A27, HSF5, GZMM, NFKBIA, CSF3, AKAP6,
HLA-DOB, POLR3GL, ZRANB2, GNG10, TBK1, NMNAT1, TCTA, CBFB, PSPC1, PDZRN3, C1orf56, HLA-G, INAFM1, MYF6, ELSPBP1, DUSP7, XDH, CTSV, BST2, CASD1, DCAF4L2, STK17A, MON2, PRELID3A, VPS53,
CDSN, CBX6, DHX35, ZNF92, PCDHGA1, SPATA2, BTBD10, MPP2, TEX35, EVPL, HTR1D, GHITM, CEPT1, PRSS16, NPTX2, CFHR3, SHH, RRAGC, NIPAL1, APOB, ARHGEF19, EMP3, SPEN, UPK1B, KIAA2013,
NGB, SLF1, CEP55, MYOT, IPO5, IER2, GPSM1, CHKA, C5orf52, GRIK5, PPP6R3, DLD, KCNQ4, TNIP1, UBALD1, LRRC8D, DCN, XCL2, ZFP69, ACE2, SLIRP, ZNF441, NFRKB, UCP2, RPS6KA2,
HILPDA, OR52N5, ERI2, ITSN2, SLC31A2, CFDP1, NUCKS1, TAF5L, REG1A, BATF, OR56B1, KALRN, C2orf42, PRAMEF1, HLA-E, SLC7A5, PPP6C, PIGG, CDCA4, MBTD1, OR51A4, CCDC78, RNF31, BCL3, TMEM200B,
MTMR6, ANKZF1, INO80E, HIF1AN, CDRT15, PNISR, TRAF2, MTHFD1, ZCWPW2, ANKMY1, MAPDA, ACTC1, LAMTOR5, KEAP1, CD2BP2, MIOS, GALNT13, COL20A1, YME1L1, SLC38A2, PCDHGC5, SDHA, CCDC47, TFAP4, OR52E8,
FAM107A, GML, CERS1, NECTIN3, ZNF235, DDX4, MYO3A, CEACAM16, TARBP2

Gene set: KARPAS299
Anaplastic Large-Cell Lymphoma ALK Positive cell line (Cancer Dependency Map)
Link: https://depmap.org/portal/cell_line/ACH-000053
